Organism: Homo sapiens
Source: Enrichr library Transcription Factor PPIs
Set type: proteins that physically interact with the named protein or belong to its complex

Genes (20):
MT-CO1 VAC14 EZH2 CREB1 VOPP1 PRKD2 TRIM35 EZH1 GPRASP1 ELL ELAVL1 SMAD3 EWSR1 GSK3B SUZ12 JARID2 STK38 EED BC018507 RBBP4

Set: MTF2
